Omenn syndrome
Homo sapiens, Enrichr library Rare Diseases AutoRIF ARCHS4 Predictions

Set type: genes associated with a disease
Resource: https://amp.pharm.mssm.edu/geneshot/

Genes (200):
PRKCD PPM1M HLA-B HLA-DRB1 ISG20 CSK UNC93B1 TGFB1 SLC15A3 LILRB3 NFKBIE PIK3AP1 IRF1 WAS RUNX3 PIM3 DENND1C STXBP2 GNAI2 MOB3A EML3 CD4 STK40 SH3BP1 MYO9B
SQOR TCIRG1 VASP DOCK8 UBA7 AMPD3 PILRA PIK3CD TMC6 PARP10 CTSS MYO1G CYBA CD37 NCKAP1L ADORA2A LILRB2 DHX58 LSP1 CSF2RB IRF7 ARHGAP45 CHST11 DENND4B GRK6
LCP1 MYO1F TYK2 FGR CORO1A PLEKHO2 TNFAIP8 CD53 GPR132 RIN3 IL17RA CD48 PLEKHO1 SIPA1 ARHGAP27 TLR2 HCLS1 PLCB2 IKZF1 IL4R ADGRE5 GRN TFEB SASH3 AP5B1
RASGRP2 TNFRSF14 TYMP ADAM8 ARHGEF1 PTK2B ARHGAP9 CYTH4 SIGLEC9 PTPRC ELF4 TNIP1 RNF166 ELL SUN2 CDC42SE1 ARHGEF2 WIPF1 LAPTM5 RASAL3 NFKB2 HLA-E IRF5 NLRC5 JAK3
RPS6KA1 CCR5 GRAMD1A NCF4 EFHD2 RAC2 INPP5D ARHGAP30 MAPKAPK2 STAT6 SPI1 ARAP1 SELPLG OAS2 PIK3R5 GRK2 EHBP1L1 RNF19B THEMIS2 PARP12 SBNO2 ARPC1B AKNA APBB1IP KLF13
VAV1 ARHGAP25 DOK3 LITAF ITGAX GPSM3 BCL3 HCK IRF9 LGALS9 TNFAIP2 TMC8 NCF2 ADGRE2 TAP1 RASSF5 LYN TRIM25 NFKB1 STAT5A LCP2 GBP2 PARVG EHD1 FERMT3
LRCH4 OGFR OSCAR MYD88 CCDC88B RELT IL16 PTPN6 TNFRSF1B ARRB2 UNC13D SMAP2 ARHGAP4 SHKBP1 NOD2 APOBR ADCY7 LILRB1 RELB AOAH NINJ1 HELZ2 MGAT1 PSD4 CTSZ
STX11 NCF1C NCF1 PPP1R18 VSIR CYTH1 EMILIN2 GMIP RAPGEF1 ZC3H12A LILRB4 FMNL1 ARID5A NRROS IL10RA NBEAL2 DEF6 MAN2B1 DOCK2 CORO7 NCF1B HLA-A MX2 RHOG TRAF1
